Organism: Xenopus laevis
Source: Alliance of Genome Resources disease annotations
Evidence codes: IEA electronic annotation

Associated genes (8):
- agpat2.L (1-acylglycerol-3-phosphate O-acyltransferase 2 L homeolog): implicated via orthology, IEA based on AGPAT2 (Hsa)
- agpat2.S (1-acylglycerol-3-phosphate O-acyltransferase 2 S homeolog): implicated via orthology, IEA based on AGPAT2 (Hsa)
- bscl2.L: implicated via orthology, IEA based on BSCL2 (Hsa)
- bscl2.S: implicated via orthology, IEA based on BSCL2 (Hsa)
- lmna.L (lamin A/C L homeolog): implicated via orthology, IEA based on LMNA (Hsa)
- lmna.S (lamin A/C S homeolog): implicated via orthology, IEA based on LMNA (Hsa)
- srebf1.L (sterol regulatory element binding transcription factor 1 L homeolog): implicated via orthology, IEA based on SREBF1 (Hsa)
- srebf1.S (sterol regulatory element binding transcription factor 1 S homeolog): implicated via orthology, IEA based on SREBF1 (Hsa)

Further genes annotated to more specific terms (27):
- lipe.L (lipase, hormone-sensitive L homeolog)
- cav1.S (caveolin 1 S homeolog)
- plin1.L (perilipin 1 L homeolog)
- cavin1.S (caveolae associated protein 1 S homeolog)
- tyrobp.L (transmembrane immune signaling adaptor TYROBP L homeolog)
- psmb4.S (proteasome subunit beta 4 S homeolog)
- lmnb2.L (lamin B2 L homeolog)
- psmb8.L (proteasome 20S subunit beta 8 L homeolog)
- psmb4.L (proteasome subunit beta 4 L homeolog)
- zmpste24.S (zinc metallopeptidase STE24 S homeolog)
- plaat3.L (phospholipase A and acyltransferase 3 L homeolog)
- notch3.S (notch 3 S homeolog)
- zmpste24.L (zinc metallopeptidase STE24 L homeolog)
- lmnb2.S (lamin B2 S homeolog)
- pcyt1a.L (phosphate cytidylyltransferase 1A, choline L homeolog)
- pomp.S (proteasome maturation protein S homeolog)
- adra2a.L (adrenoceptor alpha 2A L homeolog)
- cavin1.L (caveolae associated protein 1 L homeolog)
- cidec.S (cell death inducing DFFA like effector c S homeolog)
- cav1.L (caveolin 1 L homeolog)
- adra2a.S (adrenoceptor alpha 2A S homeolog)
- cidec.L (cell death inducing DFFA like effector c L homeolog)
- notch3.L (notch 3 L homeolog)
- pomp.L (proteasome maturation protein L homeolog)
- tyrobp.S (transmembrane immune signaling adaptor TYROBP S homeolog)
- lipe.S (lipase, hormone-sensitive S homeolog)
- psmg2.L (proteasome (prosome, macropain) assembly chaperone 2 L homeolog)

Disease: lipodystrophy
A connective tissue disease that is characterized by marked reduction, absence, and/or the redistribution of adipose tissue.
Identifier: DOID:811
Synonyms: lipodystrophies
Parent terms: is a lipid metabolism disorder; is a connective tissue disease; is a Metabolic Skin Diseases
Child terms with annotated genes: proteasome-associated autoinflammatory syndrome (6); complete generalized lipodystrophy (11); partial lipodystrophy (16); mandibuloacral dysplasia type A lipodystrophy (2); mandibuloacral dysplasia type B lipodystrophy (2); lipoatrophic diabetes mellitus (2); Polycystic Lipomembranous Osteodysplasia with Sclerosing Leukoencephaly (2)
